Actin polymerization (Actin poly)
Therapeutic Target Database, clinical trial target



Drugs by highest clinical status
Phase 2: Preverex (modulator)
